# diadenylate cyclase activity

Organism: Sus scrofa
Source: Gene Ontology annotations
Aspect: molecular function
Evidence codes: IEA electronic annotation

Catalysis of the reaction: 2 ATP = 3',3'-c-di-AMP + 2 diphosphate.

Genes annotated directly (1):
- ADCY7 (adenylate cyclase 7): enables, IEA

Identifier: GO:0106408
Synonyms: cyclic-di-AMP synthase
Parent terms: is a nucleotidyltransferase activity
